# lipid droplet organization (GO:0034389)

Organism: Homo sapiens
Source: miEAA, GO Annotations indirect mature

microRNAs (290):
hsa-miR-5011-5p, hsa-miR-378g, hsa-miR-320a-3p, hsa-miR-302e, hsa-miR-4279, hsa-miR-4456, hsa-miR-1226-3p, hsa-miR-18a-5p, hsa-miR-520a-3p, hsa-miR-218-5p, hsa-miR-6787-3p, hsa-miR-302d-3p, hsa-miR-30a-5p, hsa-miR-651-3p, hsa-miR-8066, hsa-miR-6739-5p, hsa-miR-193b-3p, hsa-miR-3198, hsa-miR-498-5p, hsa-miR-561-5p, hsa-miR-7847-3p, hsa-miR-125a-3p, hsa-miR-4664-5p, hsa-miR-18a-3p, hsa-miR-200b-3p,
hsa-miR-4701-5p, hsa-miR-1297, hsa-miR-7-5p, hsa-miR-1304-3p, hsa-miR-30a-3p, hsa-miR-484, hsa-miR-1306-5p, hsa-miR-3934-5p, hsa-miR-7156-3p, hsa-miR-6738-5p, hsa-miR-4316, hsa-miR-6852-5p, hsa-miR-302c-3p, hsa-miR-544b, hsa-miR-4471, hsa-miR-4695-3p, hsa-miR-16-5p, hsa-miR-548v, hsa-miR-6783-3p, hsa-miR-6823-5p, hsa-miR-137-3p, hsa-miR-6745, hsa-miR-5589-5p, hsa-miR-212-5p, hsa-miR-6817-5p,
hsa-miR-23b-5p, hsa-miR-6515-5p, hsa-miR-186-5p, hsa-miR-4437, hsa-miR-367-3p, hsa-miR-6878-3p, hsa-miR-5089-3p, hsa-miR-4264, hsa-miR-2116-5p, hsa-miR-764, hsa-miR-4784, hsa-miR-4722-3p, hsa-miR-206, hsa-miR-5189-3p, hsa-miR-939-3p, hsa-miR-6890-3p, hsa-miR-1184, hsa-miR-6845-3p, hsa-miR-2113, hsa-miR-1228-3p, hsa-miR-5571-3p, hsa-miR-4775, hsa-miR-32-5p, hsa-miR-548h-3p, hsa-miR-149-5p,
hsa-miR-548q, hsa-miR-4309, hsa-miR-4529-3p, hsa-miR-197-3p, hsa-miR-155-5p, hsa-miR-150-5p, hsa-miR-613, hsa-miR-656-3p, hsa-miR-26b-5p, hsa-miR-8062, hsa-miR-4677-5p, hsa-miR-10a-5p, hsa-miR-548d-3p, hsa-miR-6890-5p, hsa-miR-1200, hsa-miR-4797-3p, hsa-miR-373-3p, hsa-miR-7113-3p, hsa-miR-519d-3p, hsa-miR-223-5p, hsa-miR-6867-5p, hsa-miR-6737-5p, hsa-miR-1913, hsa-miR-8058, hsa-miR-7854-3p,
hsa-miR-4299, hsa-miR-1343-3p, hsa-miR-675-5p, hsa-miR-4292, hsa-miR-656-5p, hsa-miR-26a-5p, hsa-miR-4789-3p, hsa-miR-30e-3p, hsa-miR-509-3-5p, hsa-miR-548at-3p, hsa-miR-526b-5p, hsa-miR-6818-5p, hsa-miR-143-5p, hsa-miR-129-5p, hsa-miR-93-5p, hsa-miR-6068, hsa-miR-3153, hsa-miR-3163, hsa-miR-4524a-3p, hsa-miR-106a-5p, hsa-miR-3672, hsa-miR-455-3p, hsa-miR-8059, hsa-miR-6807-5p, hsa-miR-889-3p,
hsa-miR-6765-3p, hsa-miR-323a-5p, hsa-miR-4438, hsa-miR-520b-3p, hsa-miR-610, hsa-miR-19b-3p, hsa-miR-6822-5p, hsa-miR-92a-3p, hsa-miR-4674, hsa-miR-92b-3p, hsa-miR-5194, hsa-miR-6858-5p, hsa-miR-660-3p, hsa-miR-935, hsa-miR-520h, hsa-miR-6750-5p, hsa-miR-6783-5p, hsa-miR-3148, hsa-miR-3200-3p, hsa-miR-574-5p, hsa-miR-520e-3p, hsa-miR-4763-5p, hsa-miR-320b, hsa-miR-4418, hsa-miR-190a-3p,
hsa-miR-4769-3p, hsa-miR-6791-3p, hsa-miR-4668-5p, hsa-miR-20b-5p, hsa-miR-6742-3p, hsa-miR-363-3p, hsa-miR-6797-5p, hsa-miR-6747-5p, hsa-miR-526b-3p, hsa-miR-423-5p, hsa-miR-570-3p, hsa-miR-4717-3p, hsa-miR-3907, hsa-miR-1304-5p, hsa-miR-17-5p, hsa-miR-4651, hsa-miR-1287-5p, hsa-miR-7978, hsa-miR-6791-5p, hsa-miR-527, hsa-miR-3135b, hsa-miR-4772-3p, hsa-miR-6778-3p, hsa-miR-411-5p, hsa-miR-95-5p,
hsa-miR-19a-3p, hsa-miR-769-5p, hsa-miR-32-3p, hsa-miR-212-3p, hsa-miR-6880-5p, hsa-miR-664a-5p, hsa-miR-5582-5p, hsa-miR-106b-5p, hsa-miR-4794, hsa-miR-4727-5p, hsa-miR-520g-3p, hsa-miR-342-5p, hsa-miR-4731-5p, hsa-miR-876-3p, hsa-miR-877-3p, hsa-miR-520c-3p, hsa-miR-6854-5p, hsa-let-7b-5p, hsa-miR-4802-3p, hsa-miR-4465, hsa-miR-4699-3p, hsa-miR-132-3p, hsa-miR-30d-3p, hsa-miR-509-5p, hsa-miR-22-5p,
hsa-miR-4786-5p, hsa-miR-25-3p, hsa-miR-548ay-3p, hsa-miR-20a-5p, hsa-miR-6128, hsa-miR-5001-3p, hsa-miR-186-3p, hsa-miR-455-5p, hsa-miR-608, hsa-miR-4662a-3p, hsa-miR-4689, hsa-miR-6782-5p, hsa-miR-6813-3p, hsa-miR-6513-3p, hsa-miR-6736-3p, hsa-miR-30c-1-3p, hsa-miR-6134, hsa-miR-335-5p, hsa-miR-8485, hsa-miR-5009-5p, hsa-miR-6499-3p, hsa-miR-1252-5p, hsa-miR-1307-3p, hsa-miR-124-3p, hsa-miR-518a-5p,
hsa-miR-4757-5p, hsa-miR-30c-5p, hsa-miR-1249-5p, hsa-miR-6504-3p, hsa-miR-6836-3p, hsa-miR-6812-5p, hsa-miR-6744-3p, hsa-miR-548aw, hsa-miR-363-5p, hsa-miR-496, hsa-miR-548z, hsa-miR-4687-5p, hsa-miR-1976, hsa-miR-6733-5p, hsa-miR-3613-3p, hsa-miR-1269b, hsa-miR-5702, hsa-miR-4524b-3p, hsa-miR-548ac, hsa-miR-3150b-3p, hsa-miR-31-3p, hsa-miR-6830-5p, hsa-miR-520d-3p, hsa-miR-6727-3p, hsa-miR-4466,
hsa-miR-1289, hsa-miR-760, hsa-miR-5010-3p, hsa-miR-377-3p, hsa-miR-302a-3p, hsa-miR-372-3p, hsa-miR-130b-5p, hsa-miR-569, hsa-miR-4735-5p, hsa-miR-4284, hsa-miR-17-3p, hsa-miR-1-3p, hsa-miR-4308, hsa-miR-23a-5p, hsa-miR-512-3p, hsa-miR-8055, hsa-miR-147a, hsa-miR-6829-3p, hsa-miR-590-3p, hsa-miR-548p, hsa-miR-4709-5p, hsa-miR-346, hsa-miR-6819-5p, hsa-miR-509-3p, hsa-miR-4294,
hsa-miR-1294, hsa-miR-7705, hsa-miR-324-5p, hsa-miR-302b-3p, hsa-miR-6864-3p, hsa-miR-6747-3p, hsa-miR-6832-5p, hsa-miR-30b-5p, hsa-miR-324-3p, hsa-miR-1914-3p, hsa-miR-4324, hsa-miR-548bb-3p, hsa-miR-7151-3p, hsa-miR-24-3p, hsa-miR-1269a
